# regulation of taurine biosynthetic process

Organism: Sus scrofa
Source: Gene Ontology annotations
Aspect: biological process
Evidence codes: IEA electronic annotation

Any process that modulates the rate, frequency or extent of taurine biosynthesis.

Genes annotated directly (1):
- LRRC58 (leucine rich repeat containing 58): involved in, IEA

Identifier: GO:0062089
Parent terms: is a regulation of biosynthetic process; is a regulation of sulfur metabolic process
Regulates: regulates taurine biosynthetic process
